GO term: positive regulation of phospholipid translocation
Species: Sus scrofa
Database: Gene Ontology annotations
Description: Any process that increases the frequency, rate or extent of the translocation, or flipping, of phospholipid molecules from one monolayer of a membrane bilayer to the opposite monolayer.
Identifier: GO:0061092
Parent terms: is a positive regulation of cellular component organization; is a regulation of phospholipid translocation; is a positive regulation of phospholipid transport
Regulates: positively regulates phospholipid translocation
Child terms with annotated genes: positive regulation of phosphatidylserine exposure on apoptotic cell surface (1)
Aspect: biological process
Evidence codes: IEA electronic annotation

Genes annotated directly (1):
- CDC50A (cell division cycle 50 P4-ATPase accessory subunit A): involved in, IEA

Further genes annotated to more specific terms (1):
FASLG
